Organism: Homo sapiens
Source: ChEA3, ARCHS4 co-expression library
Content: the 300 genes whose expression follows the factor's most closely across public RNA-seq samples

Co-expressed genes (300):
B2M PTPRC TRIM22 XAF1 FYB1 SP110 TRIM38 CFLAR DOCK8 GVINP1 MX2 HCLS1 HLA-E DDX60L APOL6 CD53 WIPF1 SAMD9L PARP14 SLFN5 TNFSF13B DOCK2 CYTIP LCP2 ARHGDIB
ANKRD44 SMCHD1 LCP1 YWHAE AKAP13 CASP4 ARHGAP15 DOCK10 LRRFIP1 STK4 PSMB9 MBNL1 IRF1 XRN1 CLEC2B APBB1IP SLFN12L TRAF3IP3 HLA-DQA1 IKZF1 CYLD RNF149 OAS2 SP140 EPSTI1
IL16 TRANK1 STK10 TMEM154 RHOH AHCY ALPK1 TAP1 RIPOR2 GBP5 RAB12 RCSD1 RNF213 RILPL2 TUBB INPP5D HELB ACAP1 SSH2 GMFG IL2RG STK17B ARPC2 ARHGAP30 STAT1
LAPTM5 ARHGAP25 ZNF688 RASSF5 GBP4 CYTH1 PARP8 IL7R SHOX ATM SLC25A45 PYHIN1 NLRC5 AKNA RESF1 KCNJ15 SP140L ISG20 BTN3A2 IFI44L PTPRCAP KCNJ2 BTN3A1 RPSAP48 ZNFX1
BTG1 ITGAL ITSN2 GDPGP1 TRBC2 HEPACAM IL10RA IFI16 LYN PCED1B MEFV ITGA4 OAS1 MX1 PAICS TBC1D10C ERAP2 PARP15 FLI1 MYO1G DAZAP2 EVI2B IRF2 HSPD1 GIMAP4
RPS6KA6 CASP8 PSD4 HLA-H CDC42SE2 IRF9 USP15 CD52 PHF11 GBP2 CARD8 GSTK1 CD48 AOAH BIN2 PTPN6 IFI44 STAT6 TLR1 PCSK7 LAT LY75 IFI35 CD37 CLEC7A
ELF1 DEF6 LRRK2 CCT3 SASH3 CIITA TUBA1B PSMB8 EMP3 CSF2RA SEPTIN1 SH3BGRL3 CD226 RAC2 NMI CD96 CKAP5 NT5DC2 NLRC3 KLRD1 MYH10 JPT2 MCTP2 PARVG CD3E
MARCKSL1 SLC12A6 FGD2 CYB5R4 OSTF1 TNFSF10 KLHL6 RASAL3 ADGRE2 UBA7 NONO NIBAN1 CTSS CD3D CYTH4 CBX1 PIK3CD ZBP1 PLEKHA3 LYST FCMR ZC3HAV1 TOMM20 PARP12 KLF6
SAMSN1 CD3G LSP1 SSRP1 CASP1 TAGAP DOCK11 PYCR1 IL12RB1 ZC3H12D CASP10 NIBAN3 IFIT3 TRAC RAN ACLY GIMAP1 CR1 SYNE3 MRFAP1 CCT7 HNRNPA1 LAPTM4B TMC8 HNRNPA1P54
PFN2 TNFAIP8 P2RY8 SAE1 SAMD9 GPSM3 SELL LIMD2 EMB DDX60 TCAF2 RAB27A GIMAP8 IGF2BP1 LY9 P2RY10 ETS1 UTRN YWHAG TRIM28 NCKAP1L FCRL5 FNBP1 TUT7 DENND3
IPO5 LCK JAML FKBP4 CCT2 PHGDH BTBD7P1 PSMB10 PSME1 PNRC1 ARHGAP45 ADGRE5 CCDC125 C5AR2 CBX2 MAP4K1 STAT2 ZNF101 OAS3 NIPSNAP1 CCT4 NLGN2 NABP1 AARS1 HLA-A
CCDC69 CSE1L CCDC122 SULT1B1 PARP9 TXNIP THEMIS2 FGD3 SORL1 RNF125 CD247 HMGB3 SCLY TNFRSF1B ATP5F1B SCRN1 CNR2 MDH2 FAM228B CCT6A APOL3 SFI1 USP22 TRIM21 CCDC88B

Transcription factor: SP100 (SP100 nuclear body protein)
